Gene set: WP_MITOCHONDRIAL_LONG_CHAIN_FATTY_ACID_BETA_OXIDATION
Species: Mus musculus
Database: MSigDB 2026.2.Mm, WikiPathways
Description: Mitochondrial long chain fatty acid beta oxidation
Exact source: WP401

Members (16):
- Scp2 (sterol carrier protein 2, liver)
- Acads (acyl-Coenzyme A dehydrogenase, short chain)
- Acadvl (acyl-Coenzyme A dehydrogenase, very long chain)
- Pecr (peroxisomal trans-2-enoyl-CoA reductase)
- Acadm (acyl-Coenzyme A dehydrogenase, medium chain)
- Hadha (hydroxyacyl-CoA dehydrogenase trifunctional multienzyme complex subunit alpha)
- Acsl1 (acyl-CoA synthetase long-chain family member 1)
- Hadh (hydroxyacyl-Coenzyme A dehydrogenase)
- Slc25a20 (solute carrier family 25 (mitochondrial carnitine/acylcarnitine translocase), member 20)
- Eci1 (enoyl-Coenzyme A delta isomerase 1)
- Acadl (acyl-Coenzyme A dehydrogenase, long-chain)
- Cpt2 (carnitine palmitoyltransferase 2)
- Cpt1a (carnitine palmitoyltransferase 1a, liver)
- Acsl4 (acyl-CoA synthetase long-chain family member 4)
- Ehhadh (enoyl-Coenzyme A, hydratase/3-hydroxyacyl Coenzyme A dehydrogenase)
- Acsl3 (acyl-CoA synthetase long-chain family member 3)
